Organism: Gallus gallus
Source: Gene Ontology annotations
Aspect: biological process
Evidence codes: IBA biological aspect of ancestor; NAS non-traceable author statement

Genes annotated directly (1):
- TLR2B (toll like receptor 2B): involved in, NAS PMID:11590137

Genes annotated directly: involved in, IBA (6):
A0A8V0ZNN7, A0A8V0ZZW0, A0A8V1A5B4, CD163L, LOC121113258, SCARI94

GO term: detection of bacterial lipoprotein
The series of events in which a bacterial lipoprotein stimulus is received by a cell and converted into a molecular signal. Bacterial lipoproteins are lipoproteins characterized by the presence of conserved sequence motifs called pathogen-associated molecular patterns (PAMPs).
Identifier: GO:0042494
Parent terms: is a detection of molecule of bacterial origin; is a response to bacterial lipoprotein; part of detection of bacterium
